Set: MP:0005618 decreased urine potassium level
Species: Mus musculus
Database: Enrichr library MGI Mammalian Phenotype 2017
Set type: genes associated with a phenotype

Genes (12):
- Adcy6 (adenylate cyclase 6)
- Agt (angiotensinogen)
- Agtr1a (angiotensin II receptor, type 1a)
- Akr1b1 (aldo-keto reductase family 1 member B)
- Cln3 (CLN3 lysosomal/endosomal transmembrane protein, battenin)
- CYP4A11
- Hsd11b2 (hydroxysteroid 11-beta dehydrogenase 2)
- Scnn1g (sodium channel, nonvoltage-gated 1 gamma)
- Slc4a11 (solute carrier family 4, sodium bicarbonate transporter-like, member 11)
- Upk2 (uroplakin 2)
- Vav3 (vav guanine nucleotide exchange factor 3)
- Wnk4 (WNK lysine deficient protein kinase 4)
